ZNF610 (zinc finger protein 610)
Homo sapiens, ChEA3 tissue library, osteoblast

Content: genes co-expressed with the factor in samples of this tissue

Co-expressed genes (300):
ITM2B, PGRMC2, ZFP2, SDAD1P1, ARSK, RP11-339B21.8, ARID4A, RRM2B, GALNT11, ZNF415, SERINC3, SERINC1, ZNF404, PCYOX1, DCAF6, PRRG1, GPR137B, ZNF528, GPR155, ERP44, CLDN12, RNF170, IFNAR1, TMEM59, SARAF,
SUMF1, SLC46A3, CEPT1, RAB6B, SNAPC3, RP11-49C9.2, ITFG1, DCAF5, GINM1, BTRC, GCC2, DISP1, ATP6AP2, RIOK3, INSIG2, NFE2L1, CTBS, PROX2, MMAA, LRRC37A3, ZG16B, KLHL27, PLAG1, AKAP10, CERT1,
LMBRD2, KCTD7, PAPPA2, CLCN3, REEP5, SGCB, RTN4, GOLGA8N, TG, SPRY3, WDR26, NIPAL3, IDS, SACK1H, SAMD8, GPC4, PREPL, STX7, TSPAN3, NDFIP1, UBL3, ZNF605, ANKRD42, AK4, PLA2G12A,
ZNF578, CUBN, ZMAT3, ZDBF2, THEMIS, C5orf15, ZNF160, CDC50A, ZNF461, TTC13, RNF103, NCSTN, PLEKHA1, PIGV, CCND2, TRAM2, NALCN, UGP2, KCTD16, ZNF391, PRMT2, CMAHP, ABCA2, GLRB, MXRA7,
HTR2A, PDCD6IP, NDFIP2, TRPC1, ATOSA, ZNF432, CTD-2331H12.5, VAMP4, CFAP70, BLCAP, ZNF248, IQSEC1, TMEM9B, SLC9D1, MCFD2, ARL6, CCPG1, APBB2, PTPRM, PHF21A, DYNLT3, GS1-124K5.10, FSCN2, SPTBN4, ZNF667,
GRAMD2B, TM9SF2, ZNF84, USP30, RRAGB, SOS1, PMEPA1, KDM4B, PPP1R3C, FAM161B, DNAJB9, TM2D2, LYRM9, PLA2R1, TBC1D20, LRRC37A17P, ZNF337, MANBA, PIK3C3, POLI, FBXO42, ZNF677, FGF2, PCDHGA4, GALC,
ZSCAN18, RTN3, RNF11, KIAA0319L, MAN2B2, DNAAF9, GOLGA8M, MYOZ2, TMEM106B, ZDHHC11, BBS10, ZMYM6, SEMA3C, ZDHHC9, TTC17, RAB2B, ARHGEF37, YIPF6, VIP, NAPEPLD, MAP1LC3B, KIF3A, CLN8, FUCA1, FAM231D,
PLA2G15, GOLGA8J, YTHDF3, TMEM47, MEX3C, SH3BP5, PADI1, ZKSCAN1, GPX8, GFPT1, ARL6IP5, CDC16, PAFAH2, FCGR1A, DMTF1, TP53INP1, C2orf66, KLHDC1, LMLN, TBX19, EPB41L1, BBS2, PLPP1, HPS5, PCDHB14,
PPP1R21, EXD2, CFAP44, ABHD15, PEX12, KIAA0753, UPF3AP3, NFAT5, PERP, CRMP1, SAXO4, TAX1BP1, TMEM185A, LONRF2, ZNF23, ZFC3H1, TMEM39A, LGALS8, ZFP90, ZNF846, TMEM254, CLCC1, ERICH2, TTC3P1, TRIM23,
KBTBD7, CELSR3, POU3F3, ATF6, EIF2AK3, GRIA3, ATP2C1, BBX, LRIF1, PAM, BBS1, AC026348.1, MXI1, PSEN1, TRIQK, SERPINI1, TCAF1, CEP126, SLC25A36, FAM219B, ERLEC1, ODR4, AMZ2P1, RP11-611O2.3, ATRN,
KCNC3, CATSPERE, JADE1, SLC17A5, NLRC4, ZNF540, ADAM17, RSPH3, TMED10, KRT8P26, RP11-548H18.2, TNFRSF10D, RSF1, ZNF229, ERMAP, TMED5, MIGA1, COL4A4, GPBP1L1, ANKRD37, TMEM191B, NUP210L, SPPL2A, CD46, IL3RA,
UBE2H, SCAMP1, SKAP2, CTIF, TMEM260, PXYLP1, ZNF117, FBXW11P1, PPP1R3G, LMBRD1, YPEL5, PADI2, CFAP53, SLC35A1, COBLL1, TXNIP, FAM8A1, ZNF470, ZNF577, SEL1L, TCAIM, TOR1AIP1, TMED4, CFAP96, ZER1
